Organism: Homo sapiens
Source: miEAA, miRTarBase mature

microRNAs (102):
- hsa-miR-1182
- hsa-miR-122-5p
- hsa-miR-1245a
- hsa-miR-129-5p
- hsa-miR-1304-3p
- hsa-miR-138-2-3p
- hsa-miR-143-5p
- hsa-miR-150-5p
- hsa-miR-153-5p
- hsa-miR-193b-5p
- hsa-miR-1976
- hsa-miR-19a-5p
- hsa-miR-19b-1-5p
- hsa-miR-19b-2-5p
- hsa-miR-2053
- hsa-miR-215-3p
- hsa-miR-218-1-3p
- hsa-miR-23a-5p
- hsa-miR-23b-5p
- hsa-miR-29b-2-5p
- hsa-miR-3135b
- hsa-miR-3147
- hsa-miR-3149
- hsa-miR-3170
- hsa-miR-3652
- hsa-miR-3664-5p
- hsa-miR-371a-5p
- hsa-miR-371b-5p
- hsa-miR-372-5p
- hsa-miR-373-5p
- hsa-miR-377-3p
- hsa-miR-378a-5p
- hsa-miR-384
- hsa-miR-3940-5p
- hsa-miR-409-3p
- hsa-miR-411-5p
- hsa-miR-4279
- hsa-miR-4425
- hsa-miR-4430
- hsa-miR-4438
- hsa-miR-4503
- hsa-miR-4507
- hsa-miR-450b-3p
- hsa-miR-4524b-3p
- hsa-miR-4639-3p
- hsa-miR-4686
- hsa-miR-4722-3p
- hsa-miR-4735-5p
- hsa-miR-4775
- hsa-miR-4781-3p
- hsa-miR-498-5p
- hsa-miR-5002-5p
- hsa-miR-500b-3p
- hsa-miR-504-3p
- hsa-miR-5089-5p
- hsa-miR-514a-3p
- hsa-miR-514b-3p
- hsa-miR-5571-3p
- hsa-miR-5571-5p
- hsa-miR-564
- hsa-miR-569
- hsa-miR-5693
- hsa-miR-5698
- hsa-miR-590-3p
- hsa-miR-616-5p
- hsa-miR-619-5p
- hsa-miR-6499-3p
- hsa-miR-6504-3p
- hsa-miR-6513-3p
- hsa-miR-6513-5p
- hsa-miR-659-3p
- hsa-miR-6727-3p
- hsa-miR-6728-5p
- hsa-miR-6747-3p
- hsa-miR-6773-3p
- hsa-miR-6778-3p
- hsa-miR-6790-3p
- hsa-miR-6794-3p
- hsa-miR-6802-5p
- hsa-miR-6807-5p
- hsa-miR-6814-5p
- hsa-miR-6815-5p
- hsa-miR-6821-3p
- hsa-miR-6828-3p
- hsa-miR-6832-5p
- hsa-miR-6839-3p
- hsa-miR-6855-5p
- hsa-miR-6865-5p
- hsa-miR-6879-3p
- hsa-miR-6880-3p
- hsa-miR-6885-3p
- hsa-miR-6890-5p
- hsa-miR-7151-3p
- hsa-miR-767-3p
- hsa-miR-769-3p
- hsa-miR-7856-5p
- hsa-miR-7975
- hsa-miR-8079
- hsa-miR-8485
- hsa-miR-876-3p
- hsa-miR-890
- hsa-miR-891a-3p

microRNA set: ZFP14
